GO Molecular Function 2018
Organism: Drosophila melanogaster
Source: FlyEnrichr
Each entry lists genes annotated to a Gene Ontology molecular function.

Fen1, mus201, Dna2, mus81, tos, Gen, mus312 (flap endonuclease activity (GO:0048256))
CG11437, CG11426, CG11425, wun2, CG11438, laza, wun (lipid phosphatase activity (GO:0042577))
Desat2, CG9747, Desat1, CG9743, CG8630, Fad2, CG15531 (stearoyl-CoA 9-desaturase activity (GO:0004768))
Aps, CG12237, CG34161, Acyp, Acyp2, CG14022, CG14212 (hydrolase activity, acting on acid anhydrides, in phosphorus-containing anhydrides (GO:0016818))
Aptx, Tcs1, CG15362, PNPase, Uba4, Rev1, CG34015 (nucleotidyltransferase activity (GO:0016779))
CG8668, GalT1, CG8673, CG30037, CG30036 (UDP-galactose:beta-N-acetylglucosamine beta-1,3-galactosyltransferase activity (GO:0008499))
CG7737, CG5653, CG6034, CG8032, CG7460, CG10561 (polyamine oxidase activity (GO:0046592))
CG12290, TyrRII, Dop1R2, Dop2R, DopEcR, Octalpha2R, Oct-TyrR, TyrR (adrenergic receptor activity (GO:0004935))
Srp68, Gtp-bp, Tsf3, Tsf2, Tsf1 (signal recognition particle binding (GO:0005047))
CG15719, Vha14-1, CG6230, MRP, Vha14-2, PMCA (ATPase coupled ion transmembrane transporter activity (GO:0042625))
Ptpa, wdb, wrd, CG32568, CG8509 (protein phosphatase activator activity (GO:0072542))
AlaRS, r, CG1764, AlaRS-m, Sesn, CG3999, mGluR (amino acid binding (GO:0016597))
PIG-O, CG13978, PIG-N, CG5342, CG4907, CG6790, PIG-G (mannose-ethanolamine phosphotransferase activity (GO:0051377))
Tbp, Brf, Pbp49, Maf1, Pbp45, Pbp95, Bdp1 (RNA polymerase III type 3 promoter DNA binding (GO:0001032))
Oatp74D, Oatp58Db, Oatp58Dc, Oatp58Da, Oatp33Ea, Oatp33Eb, Oatp26F, Oatp30B (sodium-independent organic anion transmembrane transporter activity (GO:0015347))
CG4372, CG7860, CG1827, Tasp1, CG10474 (beta-aspartyl-peptidase activity (GO:0008798))
CG17110, CG6733, CG6465, CG17109, CG6726, CG6738 (aminoacylase activity (GO:0004046))
CG3224, mRRF1, 312, Clbn, Nmd3, eIF6, Ltn1 (ribosomal large subunit binding (GO:0043023))
CG10903, CG10909, CG8939, CG3527, Fib (rRNA methyltransferase activity (GO:0008649))
Pi3K59F, Pi3K68D, fwd, Pi4KIIalpha, Pi3K92E, Pi4KIIIalpha (phosphatidylinositol kinase activity (GO:0052742))
Menl-1, Menl-2, Men, Men-b, CG7848 (malic enzyme activity (GO:0004470))
Atu, CG10887, tplus3b, tplus3a, Rtf1 (RNA polymerase II C-terminal domain phosphoserine binding (GO:1990269))
CG12766, CG10863, CG10638, CG9436, ARY, CG2767, CG6083, Akr1B (alcohol dehydrogenase (NADP+) activity (GO:0008106))
Nop60B, Pus7, CG3045, Pus10, CG34140, RluA-1, RluA-2 (pseudouridine synthase activity (GO:0009982))
Uxt, gro, Sin3A, Gug, uri (RNA polymerase II transcription corepressor activity (GO:0001106))
Vha44, CG45063, CG45062, VhaAC39-2, VhaAC39-1, SPoCk, SERCA (hydrogen-exporting ATPase activity, phosphorylative mechanism (GO:0008553))
CG10996, CG10467, CG4988, CG32445, CG32444 (aldose 1-epimerase activity (GO:0004034))
CG10413, NKCC, Ncc69, kcc, CG12773 (potassium ion symporter activity (GO:0022820))
CG18135, CG3942, CG2818, CG11619, CG9394 (glycerophosphocholine phosphodiesterase activity (GO:0047389))
CG6428, CG8526, CG4372, CG7860, CG1827, Tasp1, CG10474 (asparaginase activity (GO:0004067))
CG12766, CG10863, CG10638, CG9436, ARY, CG2767, CG6083, Akr1B (alditol:NADP+ 1-oxidoreductase activity (GO:0004032))
Vha100-4, Vha100-5, Vha100-1, Vha100-2, Vha100-3, CG13551 (ATPase binding (GO:0051117))
CG18596, wuho, CG4045, Trm1, CG32281 (tRNA (guanine) methyltransferase activity (GO:0016423))
Efr, senju, frc, meigo, CG14511 (pyrimidine nucleotide-sugar transmembrane transporter activity (GO:0015165))
betaggt-I, Cox10, temp, Dhdds, heix, Fntb, Fpps, RabGGTb (prenyltransferase activity (GO:0004659))
prt, Vmat, SerT, SLC22A, Rh50, Amt, DAT, ChT (ammonium transmembrane transporter activity (GO:0008519))
mus201, mei-W68, mms4, mus81, DNaseII, Gen, mus312 (endodeoxyribonuclease activity, producing 3'-phosphomonoesters (GO:0016889))
Cpsf5, sqd, Rrp42, Rrp45, Tis11 (AU-rich element binding (GO:0017091))
Prestin, MRP, Ae2, l(2)03659, Ndae1 (anion transmembrane transporter activity (GO:0008509))
GC2, VGlut, GC1, Eaat1, Prestin, aralar1, CG9582 (dicarboxylic acid transmembrane transporter activity (GO:0005310))
